Organism: Arabidopsis thaliana
Source: Gene Ontology annotations
Aspect: biological process
Evidence codes: IBA biological aspect of ancestor; IEA electronic annotation; IMP mutant phenotype

Genes annotated directly (8):
- NdhL (inorganic carbon transport protein-like protein): involved in, IMP PMID:18388109
- NdhN (oxidoreductases, acting on NADH or NADPH, quinone or similar compound as acceptor): acts upstream of or within, IMP PMID:15608332
- NdhO: acts upstream of or within, IMP PMID:15608332 | involved in, IBA
- CRR42 (DUF3148 family protein): acts upstream of or within, IMP PMID:22274627 | involved in, IEA; IBA
- AT4G21445 (receptor-interacting protein): acts upstream of or within, IMP PMID:27481895
- CRR41 (potassium/sodium hyperpolarization-activated cyclic nucleotide-gated channel protein): acts upstream of or within, IMP PMID:22274627 | involved in, IBA
- NdhM: acts upstream of or within, IMP PMID:15608332
- AT5G52780 (transmembrane protein, putative (DUF3464)): acts upstream of or within, IMP PMID:24096342 | involved in, IBA

GO term: NADH dehydrogenase complex (plastoquinone) assembly
The aggregation, arrangement and bonding together of a set of components to form NADH:plastoquinone dehydrogenase complex, which is involved in the non-photochemical reduction of plastoquinones, as well as the cyclic electron transport around photosystem I.
Identifier: GO:0010258
Parent terms: is a NADH dehydrogenase complex assembly; is a NAD(P)H dehydrogenase complex assembly
